Gene set: multivesicular body (GO:0005771)
Species: Caenorhabditis elegans
Database: WormEnrichr library GO Cellular Component GeneRIF
Set type: genes linked to the term through PubMed papers that mention both

Genes (14):
- ral-1 (small monomeric GTPase)
- usp-46 (Ubiquitin carboxyl-terminal hydrolase 46)
- sid-5 (Systemic RNA interference defective protein 5)
- let-23 (Receptor tyrosine-protein kinase let-23;receptor protein-tyrosine kinase)
- glr-1 (Glutamate receptor 1)
- rab-7 (Ras-related protein Rab-7a)
- sec-22 (Vesicle-trafficking protein SEC22b)
- tat-1 (Phospholipid-transporting ATPase tat-1)
- unc-108 (Ras-related protein Rab-2)
- ist-1 (IRS-type PTB domain-containing protein)
- sma-10 (Leucine-rich repeats and immunoglobulin-like domains protein sma-10)
- sma-6 (Serine/threonine-protein kinase receptor sma-6)
- klp-4 (Kinesin motor domain-containing protein)
- vps-32.1 (Charged multivesicular body protein 4b)
